microRNA set: EIF3H
Species: Homo sapiens
Database: miEAA, NPInter mature

microRNAs (11):
hsa-miR-1197, hsa-miR-138-2-3p, hsa-miR-151a-3p, hsa-miR-184, hsa-miR-186-3p, hsa-miR-369-3p, hsa-miR-374a-3p, hsa-miR-374b-3p, hsa-miR-378c, hsa-miR-665, hsa-miR-6835-3p
